Gene list: senescence-associated heterochromatin focus
Species: Homo sapiens
Database: Enrichr library Jensen COMPARTMENTS
Set type: proteins located in a subcellular compartment
Resource: http://compartments.jensenlab.org/

Genes (59):
- ZNF148 (zinc finger protein 148)
- PPM1D (protein phosphatase, Mg2+/Mn2+ dependent 1D)
- BRCA1 (BRCA1 DNA repair associated)
- KDM6B (lysine demethylase 6B)
- ASF1A (anti-silencing function 1A histone chaperone)
- CBX5 (chromobox 5)
- ETS1 (ETS proto-oncogene 1, transcription factor)
- PML (PML nuclear body scaffold)
- HSA-MIR-210-3P
- GLB1 (galactosidase beta 1)
- LMNB1 (lamin B1)
- HSA-MIR-675-5P
- MACROH2A1 (macroH2A.1 histone)
- RB1 (RB transcriptional corepressor 1)
- STAC3 (SH3 and cysteine rich domain 3)
- TP53 (tumor protein p53)
- NAMPT (nicotinamide phosphoribosyltransferase)
- EP400 (E1A binding protein p400)
- DAXX (death domain associated protein)
- ZMYND11 (zinc finger MYND-type containing 11)
- TBX2 (T-box transcription factor 2)
- HSA-MIR-182-5P
- H2AC18 (H2A clustered histone 18)
- CDC6 (cell division cycle 6)
- HRAS (HRas proto-oncogene, GTPase)
- SIRT1 (sirtuin 1)
- DKK1 (dickkopf Wnt signaling pathway inhibitor 1)
- HBP1 (HMG-box transcription factor 1)
- CDK4 (cyclin dependent kinase 4)
- CDKN2A (cyclin dependent kinase inhibitor 2A)
- SLC16A7 (solute carrier family 16 member 7)
- KRAS (KRas proto-oncogene, GTPase)
- ACTA1 (actin alpha 1, skeletal muscle)
- UBN1 (ubinuclein 1)
- CDKN1A (cyclin dependent kinase inhibitor 1A)
- SIRT3 (sirtuin 3)
- DNAJA2 (DnaJ heat shock protein family (Hsp40) member A2)
- CBX1 (chromobox 1)
- HSA-MIR-494-3P
- KCNJ12 (potassium inwardly rectifying channel subfamily J member 12)
- TERT (telomerase reverse transcriptase)
- TRAF3 (TNF receptor associated factor 3)
- DPY30 (dpy-30 histone methyltransferase complex regulatory subunit)
- UBN2 (ubinuclein 2)
- CBX3 (chromobox 3)
- GPT (glutamic--pyruvic transaminase)
- HMGB2 (high mobility group box 2)
- HSA-MIR-486-5P
- WNT2 (Wnt family member 2)
- RUVBL2 (RuvB like AAA ATPase 2)
- H2AC20 (H2A clustered histone 20)
- PRDX1 (peroxiredoxin 1)
- HSA-MIR-376A-3P
- SIRT2 (sirtuin 2)
- TERC (telomerase RNA component)
- CFB (complement factor B)
- TBX3 (T-box transcription factor 3)
- HMGA2 (high mobility group AT-hook 2)
- SETD7 (SET domain containing 7, histone lysine methyltransferase)
